ABC transporters in lipid homeostasis
Rattus norvegicus, Reactome, Enrichment Map gene sets

Identifier: 10185227
Note: members projected from human orthologs

Genes (17):
- Abca12 (ATP binding cassette subfamily A member 12)
- Abca2 (ATP binding cassette subfamily A member 2)
- Abca3 (ATP binding cassette subfamily A member 3)
- Abca5 (ATP binding cassette subfamily A member 5)
- Abca6 (ATP binding cassette subfamily A member 6)
- Abca7 (ATP binding cassette subfamily A member 7)
- Abca9 (ATP binding cassette subfamily A member 9)
- Abcd1 (ATP binding cassette subfamily D member 1)
- Abcd2 (ATP binding cassette subfamily D member 2)
- Abcd3 (ATP binding cassette subfamily D member 3)
- Abcg1 (ATP binding cassette subfamily G member 1)
- Abcg4 (ATP binding cassette subfamily G member 4)
- Abcg5 (ATP binding cassette subfamily G member 5)
- Abcg8 (ATP binding cassette subfamily G member 8)
- Apoa1 (apolipoprotein A1)
- Pex19 (peroxisomal biogenesis factor 19)
- Pex3 (peroxisomal biogenesis factor 3)
